# IKKE (inhibitor of nuclear factor kappa B kinase subunit epsilon)

Organism: Homo sapiens
Source: KEA3, The Kinase Library library
Content: substrates predicted from peptide-array kinase motifs

Predicted substrates (768):
RYR2, CASP8AP2, ATP2A2, FERMT1, CTPS1, RAB27B, BLTP1, RAB13, PIK3R4, CIAPIN1, KIF14, PRKCA, FAM124A, SPTAN1, MTOR, SDC1, RFTN1, SRRM2, TUBA4A, TASOR2, SLC2A4, ATG2B, PHRF1, MRPS33, INO80D,
RANBP2, DSP, USP34, L3MBTL2, DOCK11, ATP5F1A, MYO18A, ZNF462, XRCC4, MIGA1, LAD1, CAMSAP1, FXR1, ILDR1, YLPM1, TLN1, RICTOR, CABIN1, MNAT1, CEP97, NEXN, ACTA2, AKT2, LRP1, SLC3A2,
GFI1, PLPPR4, RAI1, RBM10, BTBD9, TRAFD1, LIMCH1, MPRIP, CEP120, GTF2I, NADK2, ELOA, ARVCF, STARD10, SHANK3, TC2N, NR3C2, OFD1, NCOA3, ZEB2, SHCBP1, SSX2IP, DCLK1, IFFO1, HTATSF1,
MSN, LMNA, CHD7, HDAC7, CAPS, MAP1A, U2SURP, GIT2, STBD1, YAF2, TMC5, CASP8, TNRC6B, CEP128, CHGB, GRAMD2B, XIRP2, MICA, RAP2A, RBBP8NL, CASP3, DAXX, NEK2, TNS1, FAM219A,
CDC27, MS4A1, PPP1R3D, ETS1, PEBP1, TRAF1, WDFY3, NUCLEOLIN, ILF3, MAST3, PIEZO2, PTPN21, INF2, CDC25B, PLEKHM1, BICD2, PLEKHA7, PTPN6, RSF1, FAM174C, MYO1B, ZKSCAN1, RPL13, EZHIP, DPM1,
SRGAP1, SNX16, MYH13, GSN, EIF1AX, CFTR, PHLDB2, PLEC, HSP90AB1, LRFN1, TUBA3E, PRDM2, RIPK3, PRICKLE1, CEP170, PER2, HDAC9, RBM15, CRYBG1, KCNK10, STK11IP, NUP153, LRRC59, GORASP2, RB1CC1,
RARA, POM121, RAB5A, MYH6, RPA1, HEATR5A, ANAPC1, TTN, PLD1, PHACTR4, CNTRL, SMPD3, ANK2, ECT2, MCMBP, FLNA, FBN1, LMO7, CCDC88B, SLC24A2, NCAPD3, PWP2, RIN1, CCAR1, GTF3C4,
SLC20A2, ARHGAP21, IMMT, GRM5, NCF1, TRAPPC8, PHF8, MCC, RASAL2, MKI67, ITGB4, KIAA0930, CASP9, DDX39A, XRCC1, FLYWCH1, AICDA, TAGLN, IRF3, ZFYVE28, TERF2IP, GEMIN4, MLX, CFAP418, ARHGAP31,
NEB, LRRK1, AMER1, CDK5RAP2, MUC1, SOX10, HJURP, MSL1, ZNF800, KNL1, YKT6, TBK1, MICAL1, TGFB1I1, PSAT1, TBC1D5, TGFBR1, RASSF3, HS1BP3, ADRM1, WDR59, EPS8L1, ZCCHC24, VAV1, RIN2,
JPT1, NUP35, ACE2, AXIN1, ACTG1, PRKDC, MTA2, JAK1, BRF1, ARHGAP39, STIM2, CELSR1, DES, COPA, RNF11, TRIP11, OBI1, GOLGB1, PELI1, ZC3HAV1, CLUH, ABCA2, TMEM200A, LMBRD2, RUNX1,
DCP1B, PALM2AKAP2, PDLIM2, EMD, LAMTOR1, DMWD, TVP23C, RAP2B, MYOM1, MDH2, KANK2, STAT2, OBSCN, RBBP8, RNF34, PKN2, NDE1, PIP5K1B, SRC, CEP170B, SLU7, BDP1, PRAG1, PARP4, TPRN,
ANKS1A, LST1, MPHOSPH8, RAPGEF2, CDV3, ANKLE2, FGD5, ATP1A1, BRD8, ERBIN, EIF1AY, PNISR, STK10, AHNAK, STAU2, LMNB2, DAGLA, SH3TC2, NEBL, JMY, PPP1R15B, SPATS2L, ITPRID2, SNRNP200, SVIL,
PDCD11, KMT2D, CCT2, PAK2, TRIP10, SEC23IP, MYO5B, ADRB1, HLA-B, SHROOM1, PKP3, RAB11FIP2, ARPC1A, PDLIM1, PPP6R2, TOM1, EPRS1, BRAF, CEP164, BCL11A, AEBP2, SYNE1, SEMA4B, CPPED1, FKBP4,
ERCC6L, ARHGEF18, DCAF5, CRK, PCM1, ACTA1, ACTN4, ZAP70, CYTIP, CYB561, STRA6, NFKB1, MED14, CARS1, ZNF598, TRIO, SLK, IMPDH2, RAB40C, WDR55, ABL2, USP24, HIVEP2, IQSEC2, PPP2R1A,
ZNF691, PARD3, KDM4B, LRIF1, ANLN, CKAP4, ARHGEF7, MRTFB, CDK11B, SCML2, BIVM-ERCC5, PXN, PTPN13, ENTREP1, THRAP3, CEP152, TRADD, PHLDB1, CDK11A, ASIC1, NUP42, CHAMP1, ZC3HC1, ACTB, NFIX,
DOCK7, SARM1, RNF214, AXIN2, ACACB, MAP4, EDC3, NUP98, EHD1, AIFM1, NAT10, ADGRL2, BEGAIN, OSBPL8, CEP131, SCRIB, FCHO2, SP1, LRWD1, ANKHD1, CD2AP, HASPIN, USP15, TYR, CDCA7L,
TDRD7, EEF2K, RAB1A, CNOT12, NPR1, CCAR2, GRB10, FOXO3, BCL10, PRMT3, RAI14, PPRC1, UBR5, DNAJC25, MVB12B, CERT1, DNAH3, STON2, TUBA3C, SERPINB1, IFNGR1, MICB, TUBA1C, PRRC2A, GAB2,
BBC3, USP16, BAIAP2, TCF20, SBNO1, SGO2, VCP, ATP6V0A2, RSRC1, EHBP1L1, TVP23B, SHC3, TRPS1, RETREG3, PTPN23, RAB38, SLC6A15, SMARCD3, HLA-A, RFC1, PRUNE2, ARHGEF12, ALYREF, LOC102724159, RAB27A,
EHBP1, MAP2, LRRFIP2, GZF1, SUPT6H, PLK1, ENAH, CFLAR, TRIM56, IRF7, DOK3, PARD6G, OPTN, NELFE, GLIS2, ESYT1, SMARCC2, ALMS1, GPR18, CREM, ZNF384, MARK1, CLASP2, RELA, SLC2A13,
SORBS1, PTPN11, CHAF1B, SLC25A23, NES, JUNB, ZNF507, SDK2, PPP1R18, UBQLN4, CD69, FRMD4A, CALCOCO2, ARHGAP32, SCAF1, LIMA1, NRCAM, NOP56, IKZF2, APOBR, ADGRA2, DENND1C, DNTTIP2, VIPAS39, H1-5,
CENPQ, SSB, PLEKHG3, PSD3, AGL, GYS1, MYBL2, SYNPO2, PRDM16, PRRT3, MAP1B, NFATC3, YAP1, DDX24, TUBA1B, KDM1A, BCL9L, LMTK2, SCARF2, KIF21A, CA3, STIM1, SYTL5, FNIP1, SIPA1L1,
DST, CYLD, HID1, REEP2, LPAR1, TUBA3D, ARHGEF17, MAP3K20, CEBPB, CBARP, GPRIN3, HUWE1, PHF2, WRAP53, CLCN7, PHTF2, RPL5, ATRIP, FLNB, PHF20, SDCBP, NCAPH2, MSLN, STXBP5, ATAD2B,
MAP3K4, KMT2C, SURF2, BARD1, SRFBP1, MYH7, BCLAF1, ZNF831, RC3H2, CELSR3, MTMR4, ITGA2B, PRICKLE2, CHD4, S100A13, EDC4, BICC1, FNTA, AKAP13, TRIM28, SHROOM3, DLGAP1, KIAA1217, BLM, YTHDF1,
POTEJ, TNRC18, TAF9, TP73, PDZD8, TUBA1A, OTUD4, DIDO1, FCGR2A, SRCIN1, NOTCH2, SEC16A, ACTC1, NHSL1, ARHGEF28, NUPR1, UBN1, RAP2C, FAM171A1, IKBKB, FAM162A, SF3B1, MARVELD2, DCAF10, CD2BP2,
LYSMD1, SNX14, PRKCB, PRUNE1, PHLPP1, RSBN1L, LRBA, HMOX1, MAP3K11, TRPC3, MDC1, HINT1, APP, HEATR1, TCF3, MAP2K2, ARMCX3, MICALL1, KAT7, WAPL, AKNA, L1CAM, TNFSF9, NCOR2, POM121C,
DENND4A, MACIR, PDXDC1, CENPF, PCNT, GMIP, SDAD1, DDX39B, PAG1, ATN1, JMJD1C, CFAP410, NAP1L4, CCNE1, RASEF, FOXK1, PIK3R1, FASN, TRAT1, CHD6, PDLIM4, PKP4, AHNAK2, HMGCR, SACK1F,
N4BP3, CNKSR1, STAT5A, CSNK1D, MARK3, HLA-E, CAMSAP3, FLNC, BRPF3, MITF, ARL6IP4, STRIP1, APC, TLK2, HSP90AA1, CEP192, RPTOR, PHAX, POTEF, SMTNL2, LCP2, STOML2, RGS19, CDC42EP1, MLPH,
TNIK, MTX2, TUBG1, MATR3, MSANTD2, TSPYL4, CTNND1, EPHA7, CPLX1, CPS1, TAF7, TFIP11, XIAP, HOOK2, GSTP1, PPP1R12A, SNAPC4, FANCA, MDM2, POTEE, SYTL4, IQSEC1, POLR1G, BNIP1, LIMD1,
SEC61A1, PPP6R1, SMAD3, RACGAP1, NUMA1, TMEM115, ETS2, ESPNL, CARMIL1, DVL3, ASS1, KIF21B, MPIG6B, SQSTM1, DAB2IP, NBEA, SLC4A2, AHCTF1, HIRA, ANK3, RPS18, RRAGC, FAM219B, CCND1, GPSM3,
TMEM51, SPIRE2, PARD6A, TP53BP1, KCTD3, FARP2, CDH1, ITCH, STEAP3, ZFAND3, CLMP, IL24, MACO1, TSTD1, RRP9, VPS13D, BRD7, UVSSA, ZBTB37, TASOR, ERBB2, ERCC5, KDM4C, NECAP2, CASP2,
TMEM63C, ARHGEF11, MYOM2, CCDC88C, POTEI, ARHGAP30, PLEKHG1, AP5Z1, CHGA, IMPDH1, PIK3CG, ARHGEF10, PEX1, PROSER2, VSIR, NIBAN1, CDKN1A, IDH3B
